Organism: Homo sapiens
Source: Gene Ontology annotations
Aspect: molecular function
Evidence codes: IBA biological aspect of ancestor; IDA direct assay; NAS non-traceable author statement; TAS traceable author statement

Genes annotated directly (3):
- IL1RN: enables, IDA PMID:2137200; IDA PMID:2139180; TAS PMID:7629520; IBA
- IL36RN: enables, TAS PMID:10512743
- PXDN (peroxidasin): enables, NAS PMID:11103812

GO term: interleukin-1 receptor antagonist activity
Blocks the binding of interleukin-1 to the interleukin-1 receptor complex.
Identifier: GO:0005152
Synonyms: IL-1ra
Parent terms: is a cytokine receptor binding; is a interleukin-1 binding; is a receptor antagonist activity
Child terms with annotated genes: interleukin-1 type I receptor antagonist activity (1); interleukin-1 type II receptor antagonist activity (1)
